Organism: Homo sapiens
Source: miEAA, GO Annotations indirect mature

microRNAs (228):
hsa-miR-1-3p, hsa-miR-1-5p, hsa-miR-101-3p, hsa-miR-101-5p, hsa-miR-106a-5p, hsa-miR-106b-5p, hsa-miR-107, hsa-miR-1227-3p, hsa-miR-1228-3p, hsa-miR-1236-3p, hsa-miR-124-3p, hsa-miR-1252-3p, hsa-miR-125a-3p, hsa-miR-125a-5p, hsa-miR-126-3p, hsa-miR-126-5p, hsa-miR-1266-5p, hsa-miR-1277-5p, hsa-miR-1285-5p, hsa-miR-1293, hsa-miR-1305, hsa-miR-133a-3p, hsa-miR-134-5p, hsa-miR-140-5p, hsa-miR-141-5p,
hsa-miR-145-5p, hsa-miR-147a, hsa-miR-150-5p, hsa-miR-15a-5p, hsa-miR-15b-5p, hsa-miR-16-1-3p, hsa-miR-16-5p, hsa-miR-17-5p, hsa-miR-181a-5p, hsa-miR-1827, hsa-miR-185-5p, hsa-miR-186-5p, hsa-miR-1908-3p, hsa-miR-1910-3p, hsa-miR-195-5p, hsa-miR-199a-3p, hsa-miR-199a-5p, hsa-miR-200b-3p, hsa-miR-200c-3p, hsa-miR-203a-3p, hsa-miR-205-3p, hsa-miR-205-5p, hsa-miR-206, hsa-miR-20a-5p, hsa-miR-20b-5p,
hsa-miR-21-5p, hsa-miR-2681-5p, hsa-miR-296-5p, hsa-miR-297, hsa-miR-298, hsa-miR-299-3p, hsa-miR-29a-3p, hsa-miR-29b-3p, hsa-miR-29c-3p, hsa-miR-302d-3p, hsa-miR-3120-5p, hsa-miR-3126-5p, hsa-miR-3155a, hsa-miR-3155b, hsa-miR-3156-3p, hsa-miR-3160-3p, hsa-miR-3163, hsa-miR-320a-3p, hsa-miR-329-3p, hsa-miR-330-3p, hsa-miR-335-5p, hsa-miR-34a-5p, hsa-miR-34b-3p, hsa-miR-361-5p, hsa-miR-3612,
hsa-miR-362-3p, hsa-miR-3620-3p, hsa-miR-363-5p, hsa-miR-3646, hsa-miR-3662, hsa-miR-3664-3p, hsa-miR-3665, hsa-miR-3672, hsa-miR-3679-3p, hsa-miR-369-3p, hsa-miR-371a-5p, hsa-miR-371b-5p, hsa-miR-372-3p, hsa-miR-372-5p, hsa-miR-373-3p, hsa-miR-373-5p, hsa-miR-374a-5p, hsa-miR-374b-3p, hsa-miR-374b-5p, hsa-miR-377-3p, hsa-miR-378a-3p, hsa-miR-383-5p, hsa-miR-3924, hsa-miR-3926, hsa-miR-3941,
hsa-miR-410-3p, hsa-miR-412-3p, hsa-miR-423-3p, hsa-miR-424-5p, hsa-miR-4252, hsa-miR-4258, hsa-miR-4263, hsa-miR-429, hsa-miR-4301, hsa-miR-4483, hsa-miR-4487, hsa-miR-4497, hsa-miR-4518, hsa-miR-451b, hsa-miR-4524a-3p, hsa-miR-4524a-5p, hsa-miR-4524b-5p, hsa-miR-454-5p, hsa-miR-455-3p, hsa-miR-4649-3p, hsa-miR-4668-3p, hsa-miR-4691-5p, hsa-miR-4695-5p, hsa-miR-4719, hsa-miR-4722-5p,
hsa-miR-4735-5p, hsa-miR-4768-5p, hsa-miR-4786-5p, hsa-miR-4789-5p, hsa-miR-4797-5p, hsa-miR-484, hsa-miR-495-3p, hsa-miR-495-5p, hsa-miR-497-5p, hsa-miR-5007-5p, hsa-miR-503-5p, hsa-miR-504-5p, hsa-miR-5186, hsa-miR-5193, hsa-miR-520g-3p, hsa-miR-520h, hsa-miR-532-3p, hsa-miR-548aa, hsa-miR-548ap-3p, hsa-miR-548as-3p, hsa-miR-548at-3p, hsa-miR-548ay-3p, hsa-miR-548c-3p, hsa-miR-548s, hsa-miR-548t-3p,
hsa-miR-550b-2-5p, hsa-miR-558, hsa-miR-5591-3p, hsa-miR-567, hsa-miR-568, hsa-miR-5682, hsa-miR-5688, hsa-miR-5692a, hsa-miR-5692b, hsa-miR-5692c, hsa-miR-5694, hsa-miR-576-5p, hsa-miR-593-3p, hsa-miR-598-5p, hsa-miR-603, hsa-miR-616-5p, hsa-miR-646, hsa-miR-6499-3p, hsa-miR-650, hsa-miR-6511a-5p, hsa-miR-6515-3p, hsa-miR-6516-5p, hsa-miR-660-3p, hsa-miR-665, hsa-miR-670-5p,
hsa-miR-6715a-3p, hsa-miR-6715b-3p, hsa-miR-6745, hsa-miR-6748-5p, hsa-miR-6749-3p, hsa-miR-6754-3p, hsa-miR-6756-5p, hsa-miR-6759-5p, hsa-miR-6766-5p, hsa-miR-6769a-5p, hsa-miR-6769b-5p, hsa-miR-6771-3p, hsa-miR-6792-3p, hsa-miR-6793-5p, hsa-miR-6802-3p, hsa-miR-6808-5p, hsa-miR-6809-3p, hsa-miR-6812-3p, hsa-miR-6817-3p, hsa-miR-6818-3p, hsa-miR-6832-3p, hsa-miR-6833-3p, hsa-miR-6838-5p, hsa-miR-6840-3p, hsa-miR-6840-5p,
hsa-miR-6849-3p, hsa-miR-6864-3p, hsa-miR-6865-3p, hsa-miR-6869-3p, hsa-miR-6870-3p, hsa-miR-6871-3p, hsa-miR-6873-3p, hsa-miR-6873-5p, hsa-miR-6875-5p, hsa-miR-6888-3p, hsa-miR-6893-5p, hsa-miR-6894-5p, hsa-miR-6895-3p, hsa-miR-7-1-3p, hsa-miR-7-2-3p, hsa-miR-7110-3p, hsa-miR-718, hsa-miR-769-5p, hsa-miR-8055, hsa-miR-8485, hsa-miR-9-5p, hsa-miR-92a-1-5p, hsa-miR-92a-3p, hsa-miR-93-5p, hsa-miR-940,
hsa-miR-942-3p, hsa-miR-942-5p, hsa-miR-95-5p

microRNA set: cellular stress response to acid chemical (GO:0097533)
